MTHFR messenger RNA (MTHFR mRNA)
Therapeutic Target Database, literature-reported target

Gene: MTHFR
Synonyms: Methylenetetrahydrofolate reductase (mRNA)
Class: mRNA target
EC number: EC 1.5.1.20
Function: Catalyzes the conversion of 5,10-methylenetetrahydrofolate to 5-methyltetrahydrofolate, a co-substrate for homocysteine remethylation to methionine.

Drugs by highest clinical status
Investigative: EX5; 677T
